Disease: ATTRV30M amyloidosis
Species: Homo sapiens
Database: Orphanet rare diseases and associated genes
Description: A rare hereditary ATTR amyloidosis (hATTR) characterized by a progressive, length-dependent sensorimotor axonal polyneuropathy and/or autonomic neuropathy in adulthood. Renal, ocular and cardiac involvement also frequently occurs. Two different phenotypes are associated with this mutation, namely early-onset V30M and late-onset V30M, that differ in terms of age on onset (50 years, respectively), presenting features, histopathological characteristics, rate of disease progression and response to therapy.
Identifier: ORPHA:85447
Parent terms: is a Hereditary ATTR amyloidosis; is a Rare hereditary systemic disease with peripheral neuropathy

Associated genes (1):
- TTR (transthyretin): disease-causing germline mutation(s), PMID:18925456
